Organism: Homo sapiens
Source: Harmonizome dataset GO Biological Process Annotations 2025
Set type: biological process
Association: gene-biological process associations from curated gene annotations
Measurement: association by literature curation

Genes (7):
- TLR2 (toll like receptor 2)
- TLR7 (toll like receptor 7)
- TLR4 (toll like receptor 4)
- PRDX4 (peroxiredoxin 4)
- MAP3K7 (mitogen-activated protein kinase kinase kinase 7)
- ERC1 (ELKS/RAB6-interacting/CAST family member 1)
- TLR3 (toll like receptor 3)

Set: I-kappaB phosphorylation
The process of introducing a phosphate group into an inhibitor of kappa B (I-kappaB) protein. Phosphorylation of I-kappaB targets I-kappaB for ubiquitination and proteasomal degradation, thus releasing bound NF-kappaB dimers, which can translocate to the nucleus to bind DNA and regulate transcription. (Gene Ontology, GO_0007252)
Link: http://amigo.geneontology.org/amigo/term/GO:0007252
